Gene set: SRF
Organism: Homo sapiens
Source: Harmonizome dataset JASPAR Predicted Human Transcription Factor Targets 2025
Set type: transcription factor
Association: target gene-transcription factor associations predicted using known transcription factor binding site motifs
Measurement: association by computational motif search
serum response factor (c-fos serum response element-binding transcription factor). This gene encodes a ubiquitous nuclear protein that stimulates both cell proliferation and differentiation. It is a member of the MADS (MCM1, Agamous, Deficiens, and SRF) box superfamily of transcription factors. This protein binds to the serum response element (SRE) in the promoter region of target genes. This protein regulates the activity of many immediate-early genes, for example c-fos, and thereby participates in cell cycle regulation, apoptosis, cell growth, and cell differentiation. This gene is the downstream target of many pathways; for example, the mitogen-activated protein kinase pathway (MAPK) that acts through the ternary complex factors (TCFs). Two transcript variants encoding different isoforms have been found for this gene. [provided by RefSeq, May 2014] (NCBI Entrez Gene Database, 6722)
Link: https://ncbi.nlm.nih.gov/gene/6722

Genes (2500):
CNKSR2, H4C15, TRNAU1AP, PRR20E, H2AC11, GUCA1ANB-GUCA1A, SOCS4, KRCC1, TCEAL1, TVP23C-CDRT4, PDE4C, PLPPR2, OR13C3, KLF18, FAM240B, ARTN, H3C7, OR5L2, OR2AK2, BORCS7, ARL17B, NFATC4, DUT-AS1, EGR1, NRGN,
ANGPTL3, MS4A1, OR2A4, LILRA6, PPM1A, OR51I1, OR2B2, GGT1, GJA10, SMTN, MEP1A, MROH2B, HNRNPCL4, TLR7, TOMM22, SULF1, TTYH1, ALDH8A1, GDF3, KCNJ10, NUMB, CYP2C18, KISS1, GPIHBP1, COQ8A,
DGKD, SERINC2, LCAT, TRIM10, PCDHB11, OR4M2B, SYT12, KDM2B, S100A9, SULT1A1, INTS5, AREG, TMEM270, STK31, POLR2J3, SERPINB12, ADGRF4, TAFA1, SLC6A4, CD163, OR51F1, CTSK, PPARGC1A, PSG8, MLF2,
OR2A25, OR10H3, ADGRG7, SLCO1B1, SPAM1, GABPA, TBC1D3G, OR56A5, ZNF85, ATOH8, CHRM2, MPZ, CD200R1L, FOS, PCNP, UTP11, ADORA1, CRIPTO3, REXO2, POLA1, TM6SF1, NPR1, TAS2R40, PMEL, PPP1R9B,
MYZAP, OR2S2, BPI, DKC1, PNKD, BUB1B-PAK6, OR10G6, PPIP5K2, LRTOMT, LRRC51, ITGA7, HOMEZ, SLC35G1, DNAJC5, BMP10, TMEM247, TLK1, OR8G1, OR5M3, NBPF19, OR4K1, ACMSD, UGT1A3, OOSP1, CD1D,
JCHAIN, SPINT4, FMO4, PSMD6, NR2F1, PALD1, TNN, EPS8, SRFBP1, PPIAL4E, OR4C3, PCDHB4, MS4A7, MS4A14, TNFSF13B, HSBP1, MRPL43, ZNF575, NDRG1, OR5A1, OR2W1, IL22RA2, PM20D1, KLHDC10, RASD2,
ADH7, SNRPB2, KCTD20, PXT1, CASP12, SERPINB7, SRI, MUC7, COL19A1, CFI, CCDC107, PZP, LNCOG, SPDYE14, SPRR4, INSL5, MYL2, PCDHA3, ZBED1, DTHD1, NDUFC2, FITM1, BLTP3A, OSTN, CAVIN4,
ZBTB47, SULT1A2, CCR1, MAP4K2, EPC1, TAS2R10, PDCD1LG2, DEFB125, PSD3, HSD17B12, FASN, LSMEM1, APLP2, ETS2, MYOM1, FTO, KIFC1, USH1C, SPINK7, ARHGAP11A-SCG5, ZNF292, LRIT3, OR10AG1, SMAD1, ZNF800,
DOK3, GP5, TGDS, PACRGL, FBXO9, XAGE1A, TRIM51G, UBN2, NEURL2, ZNF658, OR1J2, ARHGEF38, KLHL10, DEFB127, CSF2, SGPP2, SLC14A2, SYNE4, UBE2T, OR4M1, DLGAP3, NXF3, AGAP4, MOGAT3, TAGLN3,
AQP2, SYTL5, RPA3, TAF11L2, TFAP2D, CPA1, TMEM102, OR52W1, ROS1, CCDC60, CD200R1, OOSP2, ZSCAN26, SLCO1B3, OR5M1, CSF2RB, PRSS16, STEAP3, SCAF1, CUL5, MYOT, H2BC4, SPDYE5, OR4C6, HLA-DQB2,
OTULINL, OR2L2, TBC1D3I, ERC2, UGT8, CLEC4M, SLC9A1, OR5D13, FSD2, NAT8, SCGB1C2, IFT122, SPINK1, SPNS1, S100A6, TAS2R42, FGL2, LAMP5, MARCO, KPNA2, ZNF589, LNC-LBCS, CDC73, TMEM52B, SOAT2,
TMEM179, QPCT, JADE2, RSPH6A, OR13G1, ATP6V0A4, ARL4A, VDAC2, KRTAP20-1, ZNF91, PRNP, OR11L1, FBXW10, PAX5, ADAM21, COX16, SYNJ2BP, SYNJ2BP-COX16, OR4F17, NLRP6, POLGARF, VIL1, OCM, SRF, RBBP8,
DAPK2, AQP4, CLTRN, CTNNBL1, RGS4, ZNF226, BPIFB3, PLN, HGS, TARP, GK, QPRT, MYRFL, ABHD10, ZNF532, ACTC1, PAPOLA, ATN1, PDP2, DUSP13B, DUSP13A, SIRPG, NUMA1, OR8H1, STK38L,
GMCL1, NOP9, SLC4A3, PRAMEF8, TCEAL7, TRAPPC2, CELF2, TCP11X2, TYRP1, SPEF1, FFAR3, NOL6, MPO, SLC6A16, RBMXL2, CD81, MMP8, UTP20, CXCR1, MUCL3, SLU7, PTTG1, RXRG, OR5M11, BTBD19,
RHOXF2B, AKR1C4, OR1L6, IL17F, NIPAL1, MLANA, CHAC2, FAM219B, PIEZO2, CRTAM, CLIC6, TSLIG3B, NPIPB3, NPIPB4, GGA2, PPIAL4D, PPIAL4G, PPIAL4H, GABRA2, OR13A1, IQCJ, OR11G2, TBL1XR1, SH3D19, ARRB2,
KRTAP4-2, OPTC, GMNN, CARD16, FBXL22, GIN1, POLK, IGSF9, CCT8L2, WSCD1, KLHDC7B, OR5A2, OR11H2, GLRB, RPN2, FABP12, NUP210L, GZMK, HTRA4, CYLC1, OR56B4, TNMD, POM121, SIKE1, CCDC169,
CCDC169-SOHLH2, TK1, AFMID, OPALIN, IL2RA, ASCL3, ACTA1, ZNF594, CFTR, LAMA2, CYB5R2, GSTCD, OR4C46, SLC4A1, ATAT1, MMP19, MYH1, NPIPB8, KCTD18, KCNN1, ZNF548, ENPP6, TUFT1, VN1R2, POP5,
G6PC2, NIBAN3, OR4D1, PRKCE, PLSCR2, GNRHR, OR52E2, PTRH2, FGD1, SIDT2, SNCAIP, NLRP9, SCYGR8, ARHGAP15, AMY2B, KRT33B, R3HCC1, DRC7, ZNF622, RMC1, KRTAP4-6, APOL6, HECA, PLRG1, KLRC2,
CD46, CDHR1, CCZ1B, TEX28, TKTL1, CNOT6, PHYH, BRF2, GPX3, IFNA8, CDY1, ZNF254, LGALS9C, KIRREL2, HNRNPCL3, CA1, S100A7, STRIT1, FAM217A, SPATA7, HOXC5, AMBN, WDHD1, ITSN1, HSPB2,
DGCR6L, CECR2, AK9, HLA-G, GYPC, PPP1R11, CCDC149, OR1J4, ATAD1, P3R3URF, LNCEGFL7OS, HYCC2, THSD1, UBAP1, CFHR3, FBXO16, ALKBH8, PBDC1, STK17B, WDR59, NAV2, POLR3K, SNRNP25, MBD3L4, SUMO4,
IFNA6, BLID, ANKRD13A, AMOTL1, CHST4, ASIC1, HIPK1, ELAPOR1, PNLIP, PLXNA4, AGO3, FOLR2, TLR2, FAM135A, KRTAP13-1, BCL2L2-PABPN1, OR14A2, ERLN, ANGEL1, MYCN, RNASE3, NENF, CDY2A, PRODH, AGTR2,
ZNF644, SLC35A1, HAMP, ESD, RAD52, ERC1, APOC4, TRIT1, SLC47A1, ANK2, ACOX2, FAHD2A, ITGB5, ATF3, SNX9, ANXA6, CATSPER2, GLYAT, ZC3H7B, CYP17A1, LGALS12, DIDO1, UCN3, PIKFYVE, SPAG17,
ING4, NFAT5, OPN1MW3, DPEP2NB, NOX4, POFUT4, OR6X1, EPB41, CYP4F3, FAAH2, SLC34A1, OR2C3, GPR152, TMEM174, PSEN2, FSHB, HADH, AGRP, APLP1, H2BC11, SOX13, COA6, ENO4, SCAP, GDF2,
ZNF396, PAGE3, CNTFR, TEX44, ADIG, OR51A7, OR2J3, MYL10, FHIT, ARHGEF39, UBXN7, ALPK2, KCNMB3, UQCRC2, NXPE4, GPR179, UBE2A, ERBB2, NKPD1, PARP16, IQCF1, FGF23, STMP1, CER1, RWDD2A,
L3MBTL1, PRPF38B, UBAP2L, SLC36A1, CCL15, SPECC1L, CADPS2, WFDC1, SPACA6, WFDC12, SBF1, MAGIX, MAN1C1, CD1E, PLS1, KIFAP3, ZNF582, WDR74, PANK4, CYP3A7-CYP3A51P, CLEC1B, RIC8B, HTATIP2, GID8, LDHD,
S100P, TNIP1, MAPK14, ANKRD7, ALG10B, CCDC14, GATB, PRSS58, MAGEA6, CA6, TAF11L7, UGT2A2, TMEM117, PSORS1C2, MCMDC2, DDAH2, MTR, TYW1, CYP3A43, NKTR, PDZD2, MTX2, ARHGAP45, PLAC9, OR4S2,
DYNC1I2, GSX2, RASSF1, FURIN, SNX27, UBA1, PCMTD2, PPRC1, CLRN3, ZNF460, FMNL1-AS1, RNF19A, MARK4, XBP1, IL38, OR2V2, ZNF626, ANKRD42, ISOC2, H1-7, IFNAR1, SAMD3, TMEM200A, UCMA, CHRFAM7A,
CATSPERT, PDE8B, RNF146, ZBED3, GAGE12C, GAGE1, GAGE13, GAGE12H, GAGE12J, GAGE12D, GAGE12E, GAGE12F, GAGE12G, GAGE2E, GAGE2A, NCOA7, ANKRD53, KBTBD2, ZNF358, OR10X1, SUN2, DNAL4, MACROH2A2, EXO1, NPPA,
TBC1D8B, AKR1B10, AP2B1, SMIM21, LOC112694756, PRKCG, DEFB119, KLHL6, CLDN19, TP63, LARGE2, UBXN2B, TMEM168, PYHIN1, CPA2, LALBA, CCL13, ARHGAP11B, H2BC1, H2AC1, HOXC6, TOX4, ZSCAN18, DAB2, TAB3,
SEPSECS, OR5L1, PRKCI, RANBP6, FHL5, KLHL1, CCL4, MRNIP, ACSL6, UBAP1L, OR2L3, ELP3, NEUROD1, PDK4, AADAC, KCNJ15, FAM236A, TMEM144, DNAJC25, DDX52, HNRNPA1L3, RAB33B, NDUFAF3, ZNF670, BPIFB6,
EMC7, PGBD4, NTNG2, FPGT-TNNI3K, HEATR3, PICK1, CCNY, CLCF1, AGFG1, WFDC10B, MSH5, PAX4, DNTT, NXPE2, HGFAC, RABGAP1, RNF133, CLDN20, TM4SF4, RPS6KA2, EYS, SLC4A8, OR6B3, ASCC3, CYP2A13,
HSPB8, PSD4, OR4Q2, MMP27, ABCC2, SPDYE21, ZNF280A, CMYA5, GLIPR2, ARMCX2, TAF11L13, PTCHD4, EIF2S3B, FBLIM1, ARAP1, HESX1, DCPS, ZNF197, MORC1, CCDC70, RBMX2, ZNF331, TEX51, STAC, SLC25A46,
SNORC, IL12RB1, ARHGEF6, CLIP4, ECSCR, DSPP, DUSP14, PSMD1, CXCL10, SLC25A36, ALG9, EMID1, CSN1S1, GSTP1, NLRP8, TRIM64, UGT1A4, TRIM42, PKNOX2, ZNF726, ERV3-1, FBXW12, TAS2R9, OR9K2, PODN,
SNRNP27, S100A7A, ZSCAN5C, LMCD1, CR1, TPH1, REPS2, SLC35A2, F2RL2, TBC1D3, TBC1D3L, RNF7, PDIA2, RAD51D, FNDC8, CYSLTR1, TPI1, TSLIG3A, GSTO1, CORT, DDR1, CCR5, SPCS1, KDM3A, KLRF2,
AGGF1, PARVG, MT1B, RIMBP2, CTSC, FBXO34, GABRA6, MAP2K5-DT, PRPS2, RBM23, CPA5, WFDC8, TAC4, MAGEA9, SPRR2B, DSG4, DAOA, BAAT, TNIP3, OLFML2B, PHYKPL, ADGRG3, FCRLB, EPG5, STX19,
ZNF185, SLC44A5, RPE65, KBTBD8, ZNF431, NDUFAF6, S100A14, OR10A3, TTLL10, CHRNA1, DLC1, FBXO40, DKKL1, CAPN13, GPNMB, ZNF90, MYH16, GSN, CPNE6, CYP4F8, LIN52, TUBB, MDC1, ANO1, TSSK4,
SLC26A7, H2AB1, H2AB2, PNRC1, PCDHGB1, MGA, ASPSCR1, KRT16, AGXT, AIFM2, MTSS2, PRKAR2B, OR8K5, STAT1, RGS1, CD300LD, PSG7, SLC17A4, FA2H, CCR9, GPX2, ADCY10, IRF5, RNF141, DUXA,
MTERF2, RAPGEF4, COQ8B, STK24, OR4D10, ARID1B, MGAT5, HSPB7, ZNF286A, OR52B2, OR4B1, ULBP1, CHRNB2, S100A11, CRISP1, RAB4B, CLDN12, IL20RA, TRIM54, WDFY2, NKD1, KIF2C, IQANK1, KPLCE, HSD17B4,
MED13, BPIFC, SASH1, HABP4, ARHGEF18, E2F3, PTP4A2, ANTXR2, ERP27, WDR75, TECPR2, CINP, BCKDHB, TTC29, TRIB3, TRAT1, NSMCE1, FLG, RASGEF1B, TNRC6B, DEFB108B, FBXW10B, RLF, MRGPRF, CTRC,
RNASEH2B, SLC38A9, SLC45A2, IGSF1, FAM117B, WNT5B, UBE2C, RHOC, OSTC, OPCML, CEP350, SWT1, DCD, SOAT1, RCAN2, HOOK3, ZBTB40, PSG2, CMKLR2, TBL1X, PEX7, TNFAIP3, ANXA8L1, HDGF, HBD,
PCDHA10, HLA-DRB1, LY6S-AS1, TINAGL1, CFAP100, TBC1D3B, CILP, DEFB107B, TSGA13, PCDHB5, DUOX1, OR2V1, DUXB, TNFSF8, TMPRSS3, PRR23D2, PXDNL, DUSP5, MYO1B, RPAP3, HTN3, UGT1A5, MSRB3, BCS1L, ZNF547,
AKAP7, EML4, MRPS21, MPP3, EFNA4, EFNA4-EFNA3, DUSP19, NPIPB13, DNAJA4, MGMT, NSRP1, COL8A1, ATF7IP2, PPAN-P2RY11, DDX18, FDXACB1, TRPS1, CMSS1, OR52N2, DUSP2, BMX, N4BP1, TMEM183A, RARA, IRAG1,
SLC25A2, PHC2, KCNMB1, PKHD1, ENTPD3, TNNT1, ZNF114, CKM, FER1L6, AMTN, SERPINA12, FHIP2A, SSPN, ENO3, SETD1A, USP25, ACTR10, SERPINA9, DGAT1, GPSM3, TAF1, GPR42, RAB43, BTLA, MAGEB18,
DOC2A, P2RY14, GBP2, MSRB2, EVC2, ARL16, ASIC5, DYTN, ZNF397, LPO, MBD3L5, MAOB, NBPF6, CCDC185, MSH4, CUBN, CEP15, TPH2, CHGA, GADD45G, OR5H6, SPMIP8, NGEF, ITGB1, RAB4A,
PVALEF, ZNF514, ZNF2, PLEKHO2, GJA4, GKN2, SPRR5, GKAP1, DENND4C, RABGEF1, CCNI2, IL32, CCL22, TIGIT, RAB5B, FAM184B, MAP3K14, SRSF6, DOHH, YIPF2, TIMM29, PROZ, FRAT1, LRRFIP2, ACOT2,
TRPC5OS, NAP1L3, FAM133A, RSPH4A, MCL1, SRD5A3, WBP2NL, ZNF34, PHF24, SYT5, APOL1, DTX4, PIK3C2G, ALDH1L1, MELK, LIPH, HYAL4, TAS2R46, UGT1A7, LRRC53, OR5D16, HCLS1, SPATA31H1, ZNF212, SPACA5,
CSTPP1, BLOC1S1, OR6J1, HOXD10, HILPDA, FBN2, TLR4, EHF, SLC25A4, CASP1, UGT2A1, GIMAP1, GIMAP1-GIMAP5, MROH7, OR2AG1, ANGPT2, MYH11, PGK2, PRL, MFAP3L, VPS39, PRPF3, SIN3B, NKX2-2, MPG,
PICALM, SOX12, INPP5D, TMOD1, SBF2, RBMS2, IYD, DHRS1, STX7, TNP2, CFHR4, SEL1L2, CALB2, SLAMF7, OR8B2, ZSWIM1, SIPA1L1, GBP6, MYBPC3, CCDC63, LIMD1, ATXN3L, DMRT3, STK33, PAFAH2,
CEP295NL, LY6K, ARID3B, ARHGAP21, TCEAL4, MRLN, ILDR1, LYPLAL1, MRPL33, OR52E6, ATL3, PRODH2, DRICH1, UGT2A3, KTN1, CAPN11, CEACAM6, ITIH3, F8, VWA3A, AWAT2, PHOX2B, GRIK4, KLHDC8B, NDUFB4,
SAA4, RBAK-RBAKDN, PHLDB2, MAT1A, RPLP0, SLC7A11, PGPEP1, EFCAB7, PLA2G10, TAS2R4, ETFRF1, LRCOL1, OR2AG2, IFIT1B, SPHK2, RPL18, CD33, PLS3, CELA1, SEC23B, ZNF706, CPLANE2, SEC14L1, F3, B3GNT6,
LMBR1L, ARHGEF19, SH3GLB1, CACNA1S, ACOT1, CD96, ZSCAN5A, FGGY, SPRR2D, DYRK3, C1GALT1C1L, PLAC1, MAK16, NOM1, TENT5B, RPS4X, SUN5, ACOD1, PGM1, CIC, APOF, HOXA3, GPR119, ZFYVE26, IRF9,
CDIPT, UGT2B15, CYP2R1, FUNDC2, SVOP, TECR, FOXE3, PLEKHG3, SLC26A3, CIMIP1, IDO2, TTLL3, OR6C68, EFEMP2, HNRNPCL1, IQCF2, OR6C1, MSR1, CAMK2B, ALDH3B2, PTBP3, NUDT19, SENP8, DEFB128, PIGO,
ABCE1, ZSWIM6, GBA1, DCAF13, CNFN, EXOC1, MED23, ENPP3, CSP2, TNNI3, MAP7D3, CYP4Z1, SMARCA5, SCIMP, DDX10, GPR34, TFF2, AZIN1, COX4I1, GFAP, BORCS5, EXOC3L1, TAS2R50, DNAH7, GATA6,
HOPX, NFIL3, SERF1A, SERF1B, PEX39, OR51F2, ODAPH, HDAC2, FAM24B, KRTAP4-5, PKMYT1, EED, FAM229B, CEACAM1, CDK14, CARD18, TNFAIP6, OR11H1, CEP63, NEDD9, LCE1B, ANGPTL1, RWDD1, KLK5, OLIG1,
HOXD4, RPUSD4, SIRAL1, ARHGAP20, RBBP6, KDM6B, OR13C8, PLA2G1B, CPPED1, NACA, YTHDC2, IGSF21, NHERF2, ANKS4B, GCH1, KIF20B, OR2L13, GOLIM4, SPZ1, KRTAP5-11, TRIM64C, HMGXB3, MICALL2, P2RY10, DYNLL2,
ZNF479, CCL8, RUNDC3B, ACYP1, TMPRSS5, CORO6, SECISBP2, CSTF3, SLC25A48, MIX23, SNX2, CDC14A, OR6Y1, ADORA2A, SEPTIN9, DYNC2I1, OR12D2, SCLY, RELL1, SLC39A5, IFNA4, IFNA10, IFNA17, SOCS2, CTSS,
UGT1A6, PIGA, NAT10, WDR7, AGPAT5, INTS4, PRKAG3, PRX, SUOX, DEFB114, TREML2, PFN2, PCDHA1, TMT1A, PARP2, CMTM5, SLC30A8, CAB39, SEC11C, MPHOSPH6, SMIM15, SLC5A6, DHRS11, KCNJ1, GSTM5,
ZNF528, CST7, HNRNPA1L2, ADGRL2, UGT1A1, MRPS30, SPDYE18, CAP1, HMX3, CSMD2, EMB, TRPC4, CETN1, GRWD1, SNTG1, SH3GL2, BLVRB, ABCC9, ZNF630, LRP10, SPATA31A1, SPATA31A7, SPATA31A5, SPATA31A6, BABAM1,
TMEM42, PRKRIP1, CETP, CDCA4, YIPF1, NUPR2, COCH, SIGLEC6, KRT34, CPXCR1, MAGEC3, BCL2L2, AQP6, KCNRG, CORIN, CCRL2, LTBR, TNF, IGSF3, SULT2B1, SLC22A24, OPN1SW, SNAP47, GPHRA, SLAMF1,
KLRF1, PRAMEF7, SMAD3, AADACL4, PI16, AS3MT, NHERF1, NICN1, CTSV, CRY2, PRAMEF12, FFAR1, MED25, UBXN10, PTEN, EP400, ORAI3, MEOX1, NRXN1, SPMAP1, OFD1, GAMT, KRTAP5-7, OR13C4, RND2,
LIMK1, IL15, RPL34, VAC14, RESP18, RPL12, GPC4, LRSAM1, PGM5, BAG3, TXNL4A, ZDHHC8, CHRD, TCEAL2, SLC30A10, RNASE9, OR5H2, PCDH15, SLC22A13, NPR2, CRYAB, NGB, HDHD2, PRPF31, NECTIN4,
ZNF561, EEF1E1, MYOM2, LELP1, FDFT1, TFPT, NEFM, MRPL16, TLCD2, ANPEP, EFCAB13, SNTB1, SOX17, OR2C1, PRKACG, MSI2, CNN1, ZNF716, FYB1, TBC1D12, PPARG, HSCB, TECTB, TECTA, MFSD2B,
DYNAP, TIMD4, ALDH6A1, CREBZF, KCNK15, RFC3, TNNC1, IQCF5, IHO1, WIPF1, SLC25A42, PANX3, FSIP2, USP15, OR5W2, PEX11B, DR1, NPIPA8, ASMT, ACADVL, PRAMEF33, LUM, KCNK7, LDB2, AGA-DT,
ARL13A, KHDRBS2, CST5, COL3A1, DAZL, ZNF680, SMIM19, ARL6IP5, MED12, PDHA1, RFPL4A, NR4A2, EXOG, SPDYA, TUBAL3, AP1S2, SERPINH1, BICC1, EIF3M, TCHH, RABL2A, KIF1B, HEYL, TAAR2, SCAMP3,
GTF2H2C, PGM2, TP53INP2, SPATC1, IFNG, IL7R, TMEM190, CRYGC, IL18, FMNL2, PLB1, RHOXF2, UCP2, SIAH3, FMNL3, HMGCR, SCN2A, FLRT3, DPEP3, CLVS2, ZC3H12A, NPHS2, TAF11L14, ORC5, MCMBP,
LCE5A, KRT17, ANXA1, FBXO32, RAD51AP1, PPP1R3A, POLR1D, CD226, ASAH2B, ZNF17, RNF144B, CBR1, MEIG1, DCLRE1C, SLC41A3, TFF1, CFAP47, PDLIM5, TAOK3, ZSCAN25, LGALS3, ESR2, COPG2, GRIPAP1, DCAF8L2,
ZNF436, SIRPB2, LRIG2, FOXJ2, BBIP1, MARCKS, UTP15, ANKRA2, OR2G6, CCDC34, ZYG11A, HIGD1B, SCYGR2, ZSWIM4, LYG2, ATL1, CAPZB, MYOZ1, ACADM, MYL9, LRRC37A3, GDI2, VSTM2L, SHLD1, ZEB1,
LMO7, COPS8, B3GALT2, TCAP, AQP8, DICER1, CAPSL, CYP4F12, DEPDC1, RHCG, OR8U3, NT5C3B, PRPF8, NUF2, ADH1C, PCDHGA11, UBE2U, ZNF613, WTAP, PIPOX, TMEM191B, KHNYN, GUCA2A, FRRS1, CFP,
NDUFAB1, MYL4, MSANTD3-TMEFF1, RERGL, ZNF735, ART4, TCL1B, FOSB, DQX1, VHL, GNAI3, ZNF462, EHD3, CAPN14, ERN2, CDK2, NMT1, MUC21, UBE2V1, SERPINB11, SLAMF6, ATG16L1, MRPL37, DDX17, LRRN4,
TAGAP, EIF1AY, OR5D14, DBF4B, ZNF638, TMPRSS2, TMED6, ADGRE1, NPEPL1, KIF15, MUC17, PSMD11, FMOD, OR4C12, SH2D3C, UNC50, CDKAL1, MFGE8, CYP8B1, ZFHX4, NR2C1, H2BC13, LRCH4, MUC13, PAX7,
MDH1B, FASTKD2, MYO7B, NT5E, RHOD, TLX2, TMED4, CTAG1A, NAGK, CPNE4, ANKRD40CL, ARMC9, MGME1, SPTBN4, GLI3, IDS, HOXA5, ZNF736, DHX36, FKBP7, ECRG4, OPRM1, HSD11B1L, MICOS13, FRMD7,
MRPL47, NDUFB5, CEACAM5, PAPSS2, CCNA1, PCDHA12, CNGA2, PLXNC1, KRT6B, ARIH1, FAM153A, ZMAT4, OR8A1, MRFAP1L1, GCNT3, UBE2Q2, FBXO28, GFER, GSDMC, STYK1, KIF4A, TMCC2, API5, CFAP299, TSHZ2,
ZNF689, IFNW1, KLHL4, FAM177A1, BEST4, POMT2, SMIM41, OR52N1, RPH3A, C1QC, MNAT1, DHRS7C, GPR15, SHKBP1, PIGU, TATDN2, OBP2A, ZNRF3, QSOX1, DPM3, GPR151, CHIC2, SEC14L2, UMPS, ABHD17C,
HPX, RAB14, ZP4, CD276, OR6C76, APOA1, NUBP2, KPTN, CFAP53, DRAM1, PAMR1, OR4K3, TM9SF4, OR10A5, SNX1, CIAO2A, USP26, GNB5, COX7C, MALSU1, TDG, UQCC6, H2BN1, CMTM3, TAL1,
NMU, SLC5A1, MSS51, DEFB104B, CD86, FCGR3B, OR2G2, LOC124905743, CYBB, FAM114A1, TYR, AOAH, OR5F1, COQ4, TRUB2, LYPD6B, ECI2, KYAT1, SPATA20, OR6C74, PCK2, SCAMP2, PCDHGA2, ALDH1B1, SDC2,
ATIC, PROC, TGM3, SSC5D, SH2D4B, VPS4B, ZNF574, C1D, DDHD1, GARIN6, PABIR3, HSPA1A, HSPA1L, SLCO4C1, MAB21L2, IFITM2, ADAMDEC1, PCDHGA6, OR4C13, IBSP, RHBG, CASP14, KLHL28, TMEM209, ZNG1F,
VEPH1, HECW1, RORB, SULT1C3, ZNF267, OR5D3, ANAPC4, TBC1D14, ACCSL, TRIM49, NINJ2, SCGB2B2, PHACTR3, CCL19, FBXO38, CNTNAP1, CCNL1, TMEM63B, LSM5, AVL9, GJD4, KLF16, NPRL3, ACACB, OR52P1,
EAPP, SLC24A5, KCTD17, TAS2R43, GNL3L, OR5B12, CRISP2, ZNF675, GRIK5, CYP4X1, EFCAB6, CCDC106, TMEM74, SEMA4C, NRSN1, KHDC4, SIPA1, MRPL39, EPHB3, PRM3, SAMD13, NPEPPS, ARAF, GSTA2, TCEANC2,
GTF3C4, TGM7, PDILT, CCAR2, BFSP1, DSTN, TMPRSS15, FAR1, CIMIP7, TMLHE, OR7G1, SLC6A12, GOT1L1, LRRC41, SLC2A12, ACAP3, PLA1A, LIX1, TMPRSS11B, ATP5PB, AHRR, TEKT1, PKD2L1, ZIM3, RIMKLA,
PEX16, LASP1NB, SMIM23, ZNF251, PRPH2, SMCO3, KCNN4, PRTN3, ATOSA, OR8J3, HOMER2, OR6C75, MRGPRX4, SPATA31A3, SPATA31C2, MEPCE, KRTAP5-2, BACE2, RTRAF, RAPGEFL1, RPS6KB1, TUBD1, ZSCAN29, GNG11, HOXC12,
COMT, UCK2, TMCO1, ACTL7A, ZNF404, TMEM252, TMEM236, ZNF66, FHDC1, TAF11L6, FUT9, CARTPT, ZNF311, INMT, SSTR4, POLR2J2, POLR2J, ZNF714, SLC19A2, XPNPEP3, ST13, USP17L7, ZNF728, TSPAN18, RASL10B,
SAPCD1, SUCNR1, FCER2, ZSCAN16, OR5K3, ARK2N, PBX2, C4B, C4A, OR8D2, TLX1, CBLN4, TRAFD1, DNAJC28, HMGXB4, TDRD3, NCR3LG1, PMM1, EXOSC3, GABRA5, MPHOSPH8, SYT15, MYH14, RBM41, CADPS,
SMC4, SCPEP1, MAGEB10, PSMD14, DAGLB, MPZL2, RAB2B, CLEC5A, OR11H12, PHF19, MYL3, ETFA, MYH3, DCP1B, HLTF, NANOGNB, SEC61A1, KLF17, CHMP4B, LILRA4, NDST4, TMEM106B, ATP8B4, KIAA1210, KANSL1,
CHURC1-FNTB, FAM124B, MGAT5B, HAX1, BIVM-ERCC5, DHX35, BIVM, POGLUT2, OR4K17, CLCN1, TAFA4, COMMD3-BMI1, CRABP2, KGD4, METTL6, SPAG5, COPS5, HJV, OR1B1, CD74, NPIPB7, IL17D, HVCN1, CFAP68, PARP15,
TSPAN32, ZNF451, ARPC4-TTLL3, OASL, AGA, NADSYN1, PLGRKT, DHCR7, SEM1, TMEM72, YIPF4, BASP1, HNRNPA1, CBX5, EFCAB9, STK11IP, TOR1AIP1, LRGUK, MLLT11, VTN, GTF2I, SPAAR, SMAP2, PCDHGB2, TPD52L3,
TRUB1, NPNT, NT5C1A, AMOT, DNASE2B, DEFA1B, DEFA3, DEFA1, D2HGDH, CRB3, DMRTC1B, PCDHGB5, DCTN2, SLC35A5, ABCA4, SDCBP, KCNJ14, GJB5, CHI3L2, ASB17, NMRAL1, EPYC, PLK1, ACIN1, TNFSF14,
SENP3, RBBP5, OR13F1, CFAP77, FMR1, ERN1, REEP3, JMJD1C, CRYBG2, WDR89, C5AR1, PRND, PRAMEF26, EMP3, EPHX2, PGLYRP1, LCLAT1, PPDPF, MTAP, FAM187A, RFTN2, IFT81, CMTR1, TRIM49D2, OR9H1,
KIF24, NUDT2, LRRC37A2, DRP2, STPG4, NAA35, RPL38, DROSHA, PSKH1, FCF1, AREL1, KRT37, CTSH, SMIM17, EEF1AKMT1, POLG2, NNMT, CD48, DPP6, FIRRM, FAM81B, GSTM1, TARS1, SURF6, KCNA10,
MLNR, ADNP2, GRAP, RNASE7, SMTNL2, NAA20, PMPCA, ENTR1, PTGS2, LMOD1, RAB21, EVPLL, NPM3, MUC6, C1QTNF9B, SLCO4A1, VCX, AKR1C1, OR5H14, COX7A2, DAND5, MINDY4B, NR2E3, NTRK1, TLR3,
ING3, ZNF81, DNAJC25-GNG10, XIRP2, MYBBP1A, SLC10A4, SPIN2A, CHAMP1, MAP2K5, IPCEF1, LRRTM4, FBXO43, CSPG5, HES3, ABCD3, FMR1NB, KCNE2, FAM47B, SRP72, ADARB1, RPTOR, ADGRF1, OOSP4A, PSG11, ZNFX1,
USP30, KCNE4, MEGF10, CDK6, BFAR, PARN, CERKL, PRPF4, CDC26, PTS, CHAC1, ALDH1A1, RAB9B, TTC17, OR6B1, ARRB1, HSP90B1, TOPAZ1, EEF1A1, POPDC1, AGR2, ENPP7, RPS8, ZNG1E, SKA3,
MRPL57, MS4A6E, LDLR, FUT7, GCC2, TMEM26, ABCB5, MPHOSPH10, MCEE, ADGRF5, SRSF11, LRRC40, SLC39A2, FIZ1, CAV1, FGF1, TTF2, CDHR4, POLR1E, POLD1, PIDD1, RALYL, RUSF1, CFH, SERTM1,
KBTBD4, FAT2, AARD, CYP2C9, OR5BS1, OR6T1, DBT, SPATA46, HLA-DRB5, AK1, ZFPM1, ARHGAP1, SYNGAP1, CPEB3, WDR46, HSD11B1, METTL13, SLC25A35, KLKB1, SYNGR4, TMEM143, SIDT1, SLC29A4, KCNN3, DYNLRB2,
RAMACL, OTC, ABCC12, KIAA1958, MRPL14, VSIG8, WDR72, TNFRSF9, FKBP9, MCM10, NPVF, IL16, OS9, CD163L1, ARHGAP29, GDAP1, NUP205, CACNG2, IL37, PCDHGA3, CORO7-PAM16, COX14, APOA5, BAHCC1, CSNK1G3,
CABYR, LCE3C, NDUFB3, ODR4, JAML, WDR31, SEPTIN3, CNOT3, NBAS, HMGCL, TGM4, XDH, HSD17B1, APOC3, SEC24D, TMEM186, ZNF76, AMY1A, CERS1, CLEC10A, PLTP, SGTB, PPP2R2B, ANKRD36, CDH19,
CTXN2, ZFP69B, SST, KICS2, TSSK1B, ELOF1, DAAM2-AS1, MOB2, CD69, GPR173, NSUN3, XKR3, ITGB1BP2, KCNA2, GMFB, FIBCD1, HBZ, TINF2, BEND2, PON3, UGT3A1, ANTKMT, FABP2, GABRG2, OR6A2,
NEU4, NCAPG, LGALS16, SMU1, DHRS7, CENPVL1, FAM13B, DNAJC8, ST20-MTHFS, ATP13A3, OSGEPL1, NRF1, F8A2, PLEKHN1, PEDS1-UBE2V1, TXNRD2, GPAT2, OTULIN-DT, PLEKHO1, NTAQ1, TTYH2, PPP1R13L, POLR1G, ZNF354B, SCGN,
TRMT10C, DNAJC7, NECAP1, P2RY13, OR10A4, IMPA2, NSDHL, PIWIL3, SIGLEC16, DEPDC4, SCYL2, ECEL1, ZNF395, MED24, KCNJ16, CD37, IL10, LAMC3, EGLN2, BMP6, CBLN2, GP1BA, BRIP1, MPP2, HOXB1,
PCM1, N4BP3, AGER, GLRX, PGAM5, TP53I3, LOXL2, BPY2B, BPY2, MADD, NUTM2G, DHRSX, RAPGEF3, CR1L, KCTD3, RHOF, ZEB2, CD79B, KNG1, ADCY8, MMP15, LSM12, TRAPPC10, IL33R, IL18R1,
ATP11C, GJC3, SRRM1, SSU72L2, TNS1, ZNF93, IL22, FBXO46, CSRNP3, PCDHGA5, ABCB1, CD79A, NR1H3, GNRH1, ANKRD42-DT, IL24, OR4C16, COL4A6, RHBDL3, RXFP2, SMARCAL1, DNAJC1, ZBTB9, SELPLG, RASD1
